Set: cell
Species: Danio rerio
Database: FishEnrichr library Anatomy GeneRIF
Set type: genes linked to the term through PubMed papers that mention both

Genes (197):
adgrg6, agr2, ak2, akap12b, akt1, ap1b1, apela, apoa1a, aqp1a.1, atp2b1a, atp5if1a, atp6v1h, bhlha15, bhmt, bmp3, bmp5, cav1, ccdc80, cdh11, cdk4, cdkn1bb, cdx4, cetn4, cfdp1, cftr,
chd7, chm, clocka, cnr1, cnr2, cpa5, cryaa, csf3a, cxcl12a, cxcr4a, cyp26a1, ddx27, ddx39ab, dld, dlx3b, dre-mir-143-1, dre-mir-183, dvl2, dyrk2, emx2, en1a, epas1b, ephb4a, erbb2, esrra,
eve1, exoc5, fgf4, fgfr2, fhl1b, fli1, frzb, galr2b, gas7a, gata1a, gdf6a, gfpt1, gli1, gper1, gpr132b, gpx4a, gpx4b, grk3, grk5, hapln1a, her12, hmgcs1, hmmr, hsf4, igf1ra,
irf6, isl1a, ism1, itga8, jag1b, jag2b, jupa, kcnb1, kcng4b, klf17, klf2a, klf2b, klf6a, klf7a, kremen1, lbx2, lef1, leg1.1, lepa, lepb, lepr, lnx2a, lnx2b, loxl3b, lrp5,
ltk, lum, lurap1, mapk1, mapk3, mef2ca, meis1b, met, mir27b, mkxa, mmp11a, mmp11b, mtrex, mxtx2, myh9a, myo1b, myo1cb, myo6b, myod1, myripb, nanog, net1, nkx2-5, nkx2.7, nlk1,
nom1, nomo, npr2, nr0b1, nr5a2, nrg1, oca2, pak2a, pals1a, pax7a, pax7b, pcdh15a, pcdh18b, pdgfra, pdx1, pknox1.2, pnrc2, pou5f3, ppp1r12a, prkci, prkcz, prom1b, prp, rac3b, ren,
rfng, rnf2, rpl36, ruvbl1, scfd1, scinla, scinlb, scn1bb, scube1, scube3, selenon, septin7b, sgca, slc2a10, smad2, smad3a, soat2, sost, sox3, sox6, sp7, sparc, spred2b, tal1, tas1r1,
tbx5a, tdgf1, tgfb1a, tgfb1b, thbs4b, thpo, tlr20.2, tmie, tmsb4x, tp53, trpm7, uhrf1, vdra, vegfc, vim, vipr2, vrtn, wnt4, wnt8a, wwtr1, yap1, zbtb16a
